RNA strand annealing activity
Xenopus tropicalis, Gene Ontology annotations

An activity that facilitates the formation of a complementary double-stranded RNA molecule.

Identifier: GO:0033592
Parent terms: is a single-stranded RNA binding; is a catalytic activity, acting on RNA; is a annealing activity
Aspect: molecular function
Evidence codes: ISS sequence or structural similarity

Genes annotated directly (1):
- fmr1 (fragile X messenger ribonucleoprotein 1): enables, ISS
